# deSUMOylase activity

Organism: Drosophila melanogaster
Source: Gene Ontology annotations
Aspect: molecular function
Evidence codes: IBA biological aspect of ancestor; IDA direct assay; ISS sequence or structural similarity

An thiol-dependent isopeptidase activity that cleaves SUMO from a target protein to which it is conjugated.

Genes annotated directly (4):
- CG32110 (uncharacterized protein): enables, IBA; ISS PMID:22699913
- pira (pirate): enables, ISS PMID:22699913
- Ulp1 (Ulp1): enables, IDA (has input dl) PMID:11756545; IDA PMID:15294908; IDA (has input Scm; part of positive regulation of heterochromatin formation) PMID:21278366; IDA (has input dl; part of negative regulation of Toll signaling pathway) PMID:24077307; 2 more
- velo (veloren): enables, ISS PMID:22699913

Identifier: GO:0016929
Synonyms: SUMO-specific isopeptidase activity; SUMO-specific protease activity
Parent terms: is a cysteine-type peptidase activity; is a ubiquitin-like protein peptidase activity
